# atomoxetine

Organism: Homo sapiens
Source: DrugCentral

Targets (9):
- CYP2D6 (cytochrome P450 family 2 subfamily D member 6 (gene/pseudogene)): pKi 4.77; enzyme
- KCNH2 (potassium voltage-gated channel subfamily H member 2): pIC50 5.68; ion channel
- KCNJ3 (potassium inwardly rectifying channel subfamily J member 3): pIC50 4.478; ion channel
- KCNJ5 (potassium inwardly rectifying channel subfamily J member 5): pIC50 4.845; ion channel
- KCNJ6 (potassium inwardly rectifying channel subfamily J member 6): pIC50 4.282; ion channel
- KLF10 (KLF transcription factor 10): pIC50 4; nuclear other
- SLC6A2 (solute carrier family 6 member 2): inhibitor; mechanism of action; pKd 8.69; transporter
- SLC6A3 (solute carrier family 6 member 3): pKd 5.97; transporter
- SLC6A4 (solute carrier family 6 member 4): pKd 8.05; transporter
